Organism: Mus musculus
Source: Gene Ontology annotations
Aspect: cellular component
Evidence codes: IBA biological aspect of ancestor; IDA direct assay; IEA electronic annotation; ISO sequence orthology

Genes annotated directly (1):
- Col3a1: part of, IDA PMID:7825727; IBA; IEA; ISO

GO term: collagen type III trimer
A collagen homotrimer of alpha1(III) chains; type III collagen triple helices associate to form fibrils.
Identifier: GO:0005586
Parent terms: is a fibrillar collagen trimer
